Organism: Mus musculus
Source: Gene Ontology annotations
Aspect: biological process
Evidence codes: IEA electronic annotation; IMP mutant phenotype

Genes annotated directly (3):
- Gli3 (GLI-Kruppel family member GLI3): involved in, IMP PMID:19667090
- Shh (sonic hedgehog signaling molecule): acts upstream of or within, IMP (occurs in thymus primordium; negatively regulates alpha-beta T cell differentiation) PMID:10981962 | involved in, IEA
- Ihh (Indian hedgehog): involved in, IMP PMID:19109233; IEA

Further genes annotated to more specific terms (31):
- Anxa1 (annexin A1)
- Ascl2 (achaete-scute family bHLH transcription factor 2)
- Bcl6 (B cell leukemia/lymphoma 6)
- Cbfb (core binding factor beta)
- Cd69 (CD69 antigen)
- Foxp3 (forkhead box P3)
- Hlx (H2.0-like homeobox)
- Hmgb1 (high mobility group box 1)
- Il2 (interleukin 2)
- Il4 (interleukin 4)
- Il4ra (interleukin 4 receptor, alpha)
- Irf1 (interferon regulatory factor 1)
- Jak3 (Janus kinase 3)
- Lgals1 (lectin, galactose binding, soluble 1)
- Loxl3 (lysyl oxidase-like 3)
- Pf4 (platelet factor 4)
- Rc3h1 (RING CCCH (C3H) domains 1)
- Rc3h2 (ring finger and CCCH-type zinc finger domains 2)
- Runx1 (runt related transcription factor 1)
- Runx3 (runt related transcription factor 3)
- Slc4a2 (solute carrier family 4 (anion exchanger), member 2)
- Smad7 (SMAD family member 7)
- Socs1 (suppressor of cytokine signaling 1)
- Socs5 (suppressor of cytokine signaling 5)
- Stat5a (signal transducer and activator of transcription 5A)
- Tbx21 (T-box 21)
- Tnfsf18 (tumor necrosis factor (ligand) superfamily, member 18)
- Tnfsf4 (tumor necrosis factor (ligand) superfamily, member 4)
- Zbtb7b (zinc finger and BTB domain containing 7B)
- Zc3h12a (zinc finger CCCH type containing 12A)
- Zfp35 (zinc finger protein 35)

GO term: negative regulation of alpha-beta T cell differentiation
Any process that stops, prevents, or reduces the frequency, rate or extent of alpha-beta T cell differentiation.
Identifier: GO:0046639
Synonyms: down regulation of alpha-beta T cell differentiation; down-regulation of alpha-beta T cell differentiation; downregulation of alpha-beta T cell differentiation; negative regulation of alpha-beta T lymphocyte differentiation; negative regulation of alpha-beta T-cell differentiation; negative regulation of alpha-beta T-lymphocyte differentiation
Parent terms: is a negative regulation of T cell differentiation; is a negative regulation of alpha-beta T cell activation; is a regulation of alpha-beta T cell differentiation
Regulates: negatively regulates alpha-beta T cell differentiation
Child terms with annotated genes: negative regulation of CD4-positive, alpha-beta T cell differentiation (29); negative regulation of CD8-positive, alpha-beta T cell differentiation (3)
